Gene set: Molluscum contagiosum virus subtype 1 MC152R (gene: MC152R)
Species: Homo sapiens
Database: Enrichr library Virus-Host PPI P-HIPSTer 2020
Set type: human proteins that interact, or are predicted to interact, with a virus or viral protein
Resource: http://phipster.org/

Genes (86):
UXS1, STAT1, PECR, GALE, DHRS1, RDH16, YWHAE, NMRAL1, ARHGEF4, HSD17B7, BDH1, SRC, DHRS7C, HSD17B10, GRB2, VCP, SDR9C7, NSDHL, FAR1, YWHAZ, HSD17B3, TDH, BDH2, DHRS4L1, KDSR,
RDH5, GMDS, RDH13, AK7, NDUFA9, DHRS9, DHRS13, HSD17B8, PFAS, YWHAH, SFN, HSD17B12, RDH12, ESR1, RDH10, WWOX, YWHAB, ATM, HDAC1, SDR16C5, HPGD, DHRS3, SIRT1, HSDL1, STAT3,
DHRSX, ITGA4, SPR, DHRS4, YWHAQ, SDR39U1, HSD17B6, HSD17B13, TGDS, RDH14, GFUS, DHRS7, DHRS12, DECR2, HSD11B1L, DECR1, HSD3B7, FASN, AHCY, SDR42E2, FAR2, HSD3B2, RDH11, SDR42E1, SCCPDH,
HSD17B2, EP300, CBR4, YWHAG, HSD3B1, DHRS11, HSDL2, RDH8, MAT2B, DHRS4L2, DHRS7B
